# sequence-specific double-stranded DNA binding

Organism: Macaca mulatta
Source: Gene Ontology annotations
Aspect: molecular function
Further genes annotated only to more specific terms: 850
Evidence codes: IBA biological aspect of ancestor; IEA electronic annotation

Binding to double-stranded DNA of a specific nucleotide composition, e.g. GC-rich DNA binding, or with a specific sequence motif or type of DNA, e.g. promotor binding or rDNA binding.

Genes annotated directly: enables, IEA (549):
A0A5F7ZNJ8, A0A5F8A5A0, A0A5F8AFF0, ABL1, AHR, ALX3, ALX4, AR, ARNT, ARNT2, ARX, ASCL1, ASCL2, ATF2, ATF3, ATF4, ATF6, ATF6B, ATF7, ATOH1, ATOH7, BACH2, BARHL1, BARHL2, BARX2,
BATF, BATF3, BBX, BCL11B, BCL6, BCL6B, BHLHE22, BHLHE41, BMAL1, BORCS8, BSX, CDX1, CDX2, CDX4, CEBPB, CEBPD, CEBPE, CEBPG, CLOCK, CPSF4, CREB1, CREB3, CREB3L1, CREB3L4, CREB5,
CREM, CRX, CTCF, CUX1, CUX2, DBP, DLX1, DLX2, DLX3, DLX4, DLX5, DLX6, DMBX1, DMRT1, DMRTA1, DMRTA2, DMRTC2, DPRX, DRGX, E2F1, E2F2, E2F3, E2F4, E2F7, E2F8,
EGR1, EGR2, EGR3, EHF, ELF1, ELF2, ELF3, ELF4, ELF5, ELK3, ELK4, EMX1, EMX2, EN1, EN2, EOMES, ERG, ESR1, ESR2, ESRRA, ESRRB, ESRRG, ESX1, ETS1, ETS2,
ETV1, ETV2, ETV3, ETV4, ETV5, EVX1, EVX2, F6VZR6, FEV, FIGLA, FLI1, FOS, FOSB, FOSL1, FOSL2, FOXA1, FOXA2, FOXA3, FOXB1, FOXC2, FOXD2, FOXD3, FOXE1, FOXI1, FOXJ2,
FOXJ3, FOXK1, FOXL2, FOXN2, FOXO3, FOXO4, FOXP1, FOXP3, FOXQ1, GABPA, GATA1, GATA2, GATA3, GATA4, GATA5, GATA6, GBX2, GCM1, GCM2, GFI1, GFI1B, GLI3, GLIS1, GLIS2, GLIS3,
GMEB1, GMEB2, GRHL1, GSC, GSC2, GSX1, HAND2, HES1, HES2, HES5, HES6, HES7, HESX1, HEY1, HEY2, HIC1, HIVEP1, HLF, HMBOX1, HMX1, HMX2, HNF4A, HNRNPU, HOXA1, HOXA10,
HOXA11, HOXA13, HOXA2, HOXA4, HOXA5, HOXA6, HOXA7, HOXA9, HOXB1, HOXB13, HOXB2, HOXB4, HOXB5, HOXB6, HOXB7, HOXB8, HOXB9, HOXC10, HOXC11, HOXC13, HOXC4, HOXC8, HOXC9, HOXD1, HOXD10,
HOXD11, HOXD13, HOXD3, HOXD8, HOXD9, HSF1, HSF2, HSF4, HSF5, IRF2, IRF3, IRF4, IRF5, IRF6, IRF7, IRF8, IRF9, IRX1, IRX3, IRX5, ISL1, ISL2, ISX, JDP2, JUN,
JUNB, JUND, KDM5B, KLF10, KLF11, KLF12, KLF13, KLF14, KLF15, KLF16, KLF17, KLF2, KLF3, KLF4, KLF6, KLF8, LEF1, LHX1, LHX4, LHX5, LHX6, LHX8, LHX9, LIN28B, LMNB1,
LMX1A, LMX1B, LOC106992362, LOC697042, LOC710545, LOC710661, LOC711606, LOC713783, LOC719262, LOC720236, LOC721747, MAF, MAFA, MAFF, MAFG, MAX, MEF2C, MEF2D, MEIS2, MEOX1, MEOX2, MESP1, MESP2, MIXL1, MLX,
MSC, MSGN1, MSX1, MSX2, MTF1, MYBL2, MYCN, MYF6, MYOD1, MYOG, NEUROD1, NEUROD2, NEUROG1, NEUROG2, NFAT5, NFATC1, NFATC2, NFATC3, NFATC4, NFE2, NFIB, NFIC, NFIX, NHLH1, NHLH2,
NKX2-3, NKX2-5, NKX2-8, NKX3-1, NKX3-2, NKX6-2, NKX6-3, NOTO, NPAS2, NR1D1, NR1D2, NR1I2, NR1I3, NR2C1, NR2C2, NR2E1, NR2F1, NR2F6, NR3C1, NR3C2, NR4A1, NR4A2, NR5A1, NR5A2, NR6A1,
NRL, OLIG2, OLIG3, ONECUT1, ONECUT2, ONECUT3, OSR1, OSR2, OTX1, OTX2, OVOL1, OVOL2, PAX2, PAX3, PAX6, PAX7, PAX8, PAX9, PBX1, PDX1, PGR, PHOX2A, PHOX2B, PITX1, PITX2,
PITX3, PKNOX1, PKNOX2, POU1F1, POU2F3, POU3F1, POU3F2, POU4F1, POU6F1, PPARD, PRDM1, PRDM4, PROP1, PROX1, PRRX2, PTF1A, RARA, RARB, RARG, RAX, RFX1, RFX2, RFX3, RFX4, RFX5,
RFX7, RHOXF1, RORB, RORC, RUNX1, RUNX2, RUNX3, RXRA, RXRB, RXRG, SCRT1, SCRT2, SIX1, SIX2, SIX3, SIX4, SIX6, SKOR1, SKOR2, SMAD5, SNAI1, SNAI2, SNAI3, SOHLH2, SOX10,
SOX11, SOX12, SOX18, SOX3, SOX4, SOX8, SOX9, SP1, SP2, SP3, SP8, SP9, SPDEF, SREBF1, SREBF2, SRF, TBX15, TBX18, TBX19, TBX2, TBX20, TBX21, TBX22, TBX3, TBX6,
TBXT, TCF12, TCF21, TCF4, TCF7, TCF7L1, TCFL5, TEAD1, TEAD2, TEF, TFAP2B, TFAP2C, TFAP2E, TFAP4, TFCP2, TFCP2L1, TFE3, TFEB, TFEC, TGIF1, TGIF2, TGIF2LX, THRB, TLX2, TLX3,
UBP1, USF1, VAX1, VAX2, VENTX, VSX1, XBP1, XPA, YY1, YY2, ZBED1, ZBTB12, ZBTB14, ZBTB18, ZBTB2, ZBTB20, ZBTB22, ZBTB26, ZBTB32, ZBTB33, ZBTB37, ZBTB43, ZBTB45, ZBTB7A, ZBTB7B,
ZFP1, ZFP14, ZFP2, ZFP37, ZFP41, ZFP42, ZIC1, ZIC3, ZIC4, ZIC5, ZKSCAN2, ZKSCAN8, ZNF12, ZNF140, ZNF146, ZNF160, ZNF174, ZNF177, ZNF197, ZNF202, ZNF212, ZNF23, ZNF250, ZNF263, ZNF274,
ZNF276, ZNF281, ZNF296, ZNF32, ZNF329, ZNF343, ZNF345, ZNF347, ZNF354C, ZNF384, ZNF385D, ZNF410, ZNF444, ZNF449, ZNF460, ZNF501, ZNF524, ZNF568, ZNF569, ZNF597, ZNF599, ZNF607, ZNF615, ZNF616, ZNF658,
ZNF660, ZNF665, ZNF684, ZNF704, ZNF709, ZNF740, ZNF76, ZNF768, ZNF771, ZNF782, ZNF784, ZNF787, ZNF821, ZNF878, ZSCAN1, ZSCAN12, ZSCAN16, ZSCAN2, ZSCAN23, ZSCAN29, ZSCAN31, ZSCAN4, ZSCAN5A, ZSCAN9

Genes annotated directly: enables, IBA; IEA (11):
HOXC12 GSX2 LBX2 FOXR2 DPF1 VSX2 MNX1 HOXD12 SOX30 LOC114674875 FOXG1

Genes annotated directly: enables, IBA (5):
- FOXR1 (forkhead box R1)
- LBX1 (ladybird homeobox 1)
- MTERF1 (mitochondrial transcription termination factor 1)
- MTERF2 (mitochondrial transcription termination factor 2)
- SHOX2 (SHOX homeobox 2)

Identifier: GO:1990837
Synonyms: sequence-specific dsDNA binding
Parent terms: is a double-stranded DNA binding; is a sequence-specific DNA binding
Child terms with annotated genes: rDNA binding (8); transcription cis-regulatory region binding (1353); DNA replication origin binding (15); satellite DNA binding (1); centromeric DNA binding (3)
